Organism: Bos taurus
Source: Gene Ontology annotations
Aspect: biological process
Evidence codes: IEA electronic annotation; IMP mutant phenotype; ISS sequence or structural similarity

Genes annotated directly (6):
- DHX9 (DExH-box helicase 9): involved in, IEA; ISS
- MYC (MYC proto-oncogene, bHLH transcription factor): involved in, ISS; IEA
- AQP1 (aquaporin 1): involved in, ISS
- TGFB1 (transforming growth factor beta 1): involved in, IMP (happens during mammary gland involution) PMID:22118091
- PDGFA (platelet derived growth factor subunit A): involved in, ISS
- WNT5A (Wnt family member 5A): involved in, ISS; IEA

Genes annotated directly: involved in, IEA (14):
- A0AAF6YHR7
- BMI1 (BMI1 proto-oncogene, polycomb ring finger)
- CD74 (CD74 molecule)
- CDKN1A (cyclin dependent kinase inhibitor 1A)
- DDR2 (discoidin domain receptor tyrosine kinase 2)
- E2F1 (E2F transcription factor 1)
- EREG (epiregulin)
- FN1 (fibronectin 1)
- IGF1 (insulin like growth factor 1)
- PDGFC (platelet derived growth factor C)
- PLA2G1B (phospholipase A2 group IB)
- PML (PML nuclear body scaffold)
- WNT1 (Wnt family member 1)
- WNT2 (Wnt family member 2)

GO term: positive regulation of fibroblast proliferation
Any process that activates or increases the frequency, rate or extent of multiplication or reproduction of fibroblast cells.
Identifier: GO:0048146
Synonyms: up regulation of fibroblast proliferation; up-regulation of fibroblast proliferation; upregulation of fibroblast proliferation
Parent terms: is a positive regulation of cell population proliferation; is a regulation of fibroblast proliferation
Regulates: positively regulates fibroblast proliferation
